phosphatidylinositol dephosphorylation
Caenorhabditis elegans, Gene Ontology annotations

The process of removing one or more phosphate groups from a phosphatidylinositol.

Identifier: GO:0046856
Synonyms: phosphoinositide dephosphorylation
Parent terms: is a phosphatidylinositol metabolic process; is a phospholipid dephosphorylation
Aspect: biological process
Evidence codes: IBA biological aspect of ancestor; IEA electronic annotation; ISS sequence or structural similarity; NAS non-traceable author statement

Genes annotated directly (9):
- bus-6 (Phosphatidylinositol-4,5-bisphosphate 4-phosphatase): involved in, IEA; IBA
- sacm-1L (Phosphatidylinositol-3-phosphatase SAC1): involved in, IBA
- sac-2 (Inositol phosphatase domain-containing protein;SAC domain-containing protein): involved in, IBA
- mtm-3 (Phosphatidylinositol-3,5-bisphosphate 3-phosphatase MTMR3): involved in, ISS; IBA
- mtm-1 (Phosphatidylinositol-3,5-bisphosphate 3-phosphatase mtm-1): involved in, IBA
- ipp-5 (inositol-polyphosphate 5-phosphatase;putative type I inositol 1,4,5-trisphosphate 5-phosphatase): involved in, IEA; ISS PMID:12006659
- mtm-6 (Phosphatidylinositol-3,5-bisphosphate 3-phosphatase MTMR6;phosphatidylinositol-3,5-bisphosphate 3-phosphatase): involved in, NAS PMID:14565969; IBA
- mtm-9 (Myotubularin-related protein 9): involved in, NAS PMID:14565969; IBA
- figo-1 (SAC domain-containing protein): involved in, IEA; IBA

Genes annotated directly: involved in, IEA (8):
bpnt-1, gpap-1, inpp-1, inpp-5K, ocrl-1, pipp-4P, ttx-7, unc-26

Complexes and other annotated entities (1):
- MTM6-MTM9 myotubularin lipid phosphatase complex: involved in, NAS PMID:14565969
